Organism: Danio rerio
Source: Alliance of Genome Resources curated wild-type expression
Aspect: zebrafish anatomy

Genes expressed here (1):
- cyp26b1 (cytochrome P450 family 26 subfamily B member 1): (Larval:Protruding-mouth, RNA in situ) PMID:18927155

Structure: taenia marginalis anterior
Cartilage bar (bilaterally paired) that grows anteroventrally from the epiphyseal bar to join the anteriolateral edge of the ethmoid plate.
Identifier: ZFA:0001505
Synonyms: taeniae marginales anterior
Parent terms: is a chondrocranium cartilage; part of sphenoid region; part of neurocranium
